# ER Quality Control Compartment (ERQC)

Organism: Homo sapiens
Source: miEAA, miRPathDB Reactome mature

microRNAs (12):
- hsa-miR-2054
- hsa-miR-301b-3p
- hsa-miR-3666
- hsa-miR-4295
- hsa-miR-4471
- hsa-miR-4738-3p
- hsa-miR-488-3p
- hsa-miR-615-3p
- hsa-miR-653-5p
- hsa-miR-6716-5p
- hsa-miR-6730-5p
- hsa-miR-8059
